diabetes mellitus, insulin-dependent; diabetes mellitus, type 1
Homo sapiens, Harmonizome dataset GAD Gene-Disease Associations

disease cluster belonging to disease group unknown (Genetic Association Database)

Set type: disease
Association: gene-disease associations curated from genetic association studies
Measurement: genetic association by data aggregation from genome-wide association and other genetic association studies

Genes (69):
- ACE (angiotensin I converting enzyme)
- ADA (adenosine deaminase)
- CCR5 (C-C motif chemokine receptor 5)
- CD40 (CD40 molecule)
- CD69 (CD69 molecule)
- CTLA4 (cytotoxic T-lymphocyte associated protein 4)
- CUBN (cubilin)
- ERBB3 (erb-b2 receptor tyrosine kinase 3)
- GAD2 (glutamate decarboxylase 2)
- GIMAP5 (GTPase, IMAP family member 5)
- GLIS3 (GLIS family zinc finger 3)
- GSDMB (gasdermin B)
- GSTM1 (glutathione S-transferase mu 1)
- GSTT1 (glutathione S-transferase theta 1)
- HLA-A (major histocompatibility complex, class I, A)
- HLA-B (major histocompatibility complex, class I, B)
- HLA-C (major histocompatibility complex, class I, C)
- HLA-DPA1 (major histocompatibility complex, class II, DP alpha 1)
- HLA-DPB1 (major histocompatibility complex, class II, DP beta 1)
- HLA-DQA1 (major histocompatibility complex, class II, DQ alpha 1)
- HLA-DQB1 (major histocompatibility complex, class II, DQ beta 1)
- HLA-DRB1 (major histocompatibility complex, class II, DR beta 1)
- HNF1A (HNF1 homeobox A)
- ICAM1 (intercellular adhesion molecule 1)
- IL10 (interleukin 10)
- IL12B (interleukin 12B)
- IL1R1 (interleukin 1 receptor type 1)
- IL23R (interleukin 23 receptor)
- IL2RA (interleukin 2 receptor subunit alpha)
- IL4 (interleukin 4)
- IL6 (interleukin 6)
- INS (insulin)
- IRF5 (interferon regulatory factor 5)
- KIR2DL1 (killer cell immunoglobulin like receptor, two Ig domains and long cytoplasmic tail 1)
- KIR2DL2 (killer cell immunoglobulin like receptor, two Ig domains and long cytoplasmic tail 2)
- KIR2DL3 (killer cell immunoglobulin like receptor, two Ig domains and long cytoplasmic tail 3)
- KIR2DL4 (killer cell immunoglobulin like receptor, two Ig domains and long cytoplasmic tail 4)
- KIR2DL5A (killer cell immunoglobulin like receptor, two Ig domains and long cytoplasmic tail 5A)
- KIR2DP1 (killer cell immunoglobulin like receptor, two Ig domains pseudogene 1)
- KIR2DS1 (killer cell immunoglobulin like receptor, two Ig domains and short cytoplasmic tail 1)
- KIR2DS2 (killer cell immunoglobulin like receptor, two Ig domains and short cytoplasmic tail 2)
- KIR2DS3 (killer cell immunoglobulin like receptor, two Ig domains and short cytoplasmic tail 3)
- KIR2DS4 (killer cell immunoglobulin like receptor, two Ig domains and short cytoplasmic tail 4 (gene/pseudogene))
- KIR2DS5 (killer cell immunoglobulin like receptor, two Ig domains and short cytoplasmic tail 5)
- KIR3DL1 (killer cell immunoglobulin like receptor, three Ig domains and long cytoplasmic tail 1)
- KIR3DL2 (killer cell immunoglobulin like receptor, three Ig domains and long cytoplasmic tail 2)
- KIR3DL3 (killer cell immunoglobulin like receptor, three Ig domains and long cytoplasmic tail 3)
- KIR3DS1 (killer cell immunoglobulin like receptor, three Ig domains and short cytoplasmic tail 1)
- LTA (lymphotoxin alpha)
- MBL2 (mannose binding lectin 2)
- MICA (MHC class I polypeptide-related sequence A)
- MIF (macrophage migration inhibitory factor)
- MYO9B (myosin IXB)
- PDCD1 (programmed cell death 1)
- PGM1 (phosphoglucomutase 1)
- PTPN22 (protein tyrosine phosphatase non-receptor type 22)
- RBM17 (RNA binding motif protein 17)
- SH2B3 (SH2B adaptor protein 3)
- SKAP2 (src kinase associated phosphoprotein 2)
- SLC11A1 (solute carrier family 11 member 1)
- SPP1 (secreted phosphoprotein 1)
- SUMO4 (small ubiquitin like modifier 4)
- TAF5L (TATA-box binding protein associated factor 5 like)
- TBX21 (T-box transcription factor 21)
- TCF7 (transcription factor 7)
- TGFB1 (transforming growth factor beta 1)
- TNF (tumor necrosis factor)
- TP53 (tumor protein p53)
- VDR (vitamin D receptor)
